neurotransmitter receptor activity
Drosophila melanogaster, Gene Ontology annotations

Combining with a neurotransmitter and transmitting the signal to initiate a change in cell activity.

Identifier: GO:0030594
Parent terms: is a signaling receptor activity
Child terms with annotated genes: transmitter-gated channel activity (38); postsynaptic neurotransmitter receptor activity (18); G protein-coupled neurotransmitter receptor activity (3)
Aspect: molecular function
Evidence codes: IBA biological aspect of ancestor; IDA direct assay

Genes annotated directly (1):
- Rdl (Resistant to dieldrin): enables, IDA PMID:8016117

Genes annotated directly: enables, IBA (7):
5-HT1A, 5-HT1B, 5-HT2A, 5-HT2B, 5-HT7, Dop1R1, Oamb

Further genes annotated to more specific terms (43):
- alka (alkaliphile)
- CG11155 (uncharacterized protein)
- CG8916 (uncharacterized protein)
- clumsy (clumsy)
- Dop1R2 (Dopamine 1-like receptor 2)
- Dop2R (Dopamine 2-like receptor)
- DopEcR (Dopamine/Ecdysteroid receptor)
- Ekar (Eye-enriched kainate receptor)
- GluRIA (Glutamate receptor IA)
- GluRIB (Glutamate receptor IB)
- GluRIIA (Glutamate receptor IIA)
- GluRIIB (Glutamate receptor IIB)
- GluRIIC (Glutamate receptor IIC)
- GluRIID (Glutamate receptor IID)
- GluRIIE (Glutamate receptor IIE)
- Grd (Glycine receptor)
- Grik (grik)
- Ir21a (Ionotropic receptor 21a)
- Ir25a (Ionotropic receptor 25a)
- Ir64a (Ionotropic receptor 64a)
- Ir75d (Ionotropic receptor 75d)
- Ir76b (Ionotropic receptor 76b)
- Ir8a (Ionotropic receptor 8a)
- Ir93a (Ionotropic receptor 93a)
- KaiR1D (Kainate-type ionotropic glutamate receptor subunit 1D)
- Lcch3 (Ligand-gated chloride channel homolog 3)
- mAChR-A (muscarinic Acetylcholine Receptor, A-type)
- mAChR-B (muscarinic Acetylcholine Receptor, B-type)
- mAChR-C (muscarinic Acetylcholine Receptor, C-type)
- nAChRalpha1 (nicotinic Acetylcholine Receptor alpha1)
- nAChRalpha2 (nicotinic Acetylcholine Receptor alpha2)
- nAChRalpha3 (nicotinic Acetylcholine Receptor alpha3)
- nAChRalpha4 (nicotinic Acetylcholine Receptor alpha4)
- nAChRalpha5 (nicotinic Acetylcholine Receptor alpha5)
- nAChRalpha6 (nicotinic Acetylcholine Receptor alpha6)
- nAChRalpha7 (nicotinic Acetylcholine Receptor alpha7)
- nAChRbeta1 (nicotinic Acetylcholine Receptor beta1)
- nAChRbeta2 (nicotinic Acetylcholine Receptor beta2)
- nAChRbeta3 (nicotinic Acetylcholine Receptor beta3)
- Nmdar1 (NMDA receptor 1)
- Nmdar2 (NMDA receptor 2)
- NtR (NtR)
- SecCl (Secretory chloride channel)
